Organism: Homo sapiens
Source: Human Protein Atlas

Genes (1767):
HEXD, DDX60L, ADAMTS13, PRSS16, NT5E, DPEP1, DDX41, PGA3, RECQL, PPP1R8, CPA6, NUDT10, ADAM15, CEMIP2, ARSG, RAB9A, DPP9, PITRM1, ERCC4, ABHD14A, UFSP1, EXD2, F9, MACROD2, INPP5A,
ATIC, SGPP1, AGA, DRG1, KLK9, ST14, RAB32, EXOSC10, MAN2C1, TMEM86B, MMP16, PDP2, NSF, LIPJ, OTUD7A, PTPN6, REXO2, GDA, ADAMTS6, TDRD9, SCPEP1, ACOT2, PPP1CC, PTRH1, RHBDL3,
EIF2S3B, SPAG1, PRSS57, AFG2B, ACOT1, NTPCR, HINT1, SPPL3, ALOX12, CPN1, TIGAR, HSPA8, GBP7, CLCA1, AFG2A, DPYS, LGMN, GFM1, PGAM2, PLAAT2, EYA3, MUTYH, USP17L3, DUSP26, DHH,
PTPDC1, OTUD6B, NUDT4, MBLAC1, IL18RAP, MGAM2, SGSH, ATG4C, PTPRU, CCT4, AIG1, PLBD1, DDX39B, RAB7A, EIF4A2, SAR1B, PRSS36, UCHL1, PTPRJ, DHX57, ERI3, PGLS, DCTPP1, MTMR6, PADI4,
MGLL, RAB27B, VPS4A, ASTL, PLAAT3, PSMB7, CCT3, ZC3H12C, SETX, THEM5, DNAJC6, KEL, CPD, PLA2G2F, GBP5, CTSH, GNAS, PLPP2, PRSS2, DUSP12, RASL11A, PLBD2, ADAM30, HELB, EDEM3,
RRAGB, ADPRS, RGN, LDAH, MACROD1, PTPN2, ZNG1A, DDAH2, USP11, RAB33B, ARSD, TDP1, CDC25B, CAPN1, MUS81, DPP3, CPA3, APOBEC2, JOSD1, NUDT16, PRSS1, PTPN1, USP54, PRORP, TMPRSS9,
CCT7, PPT2, DUSP1, MMEL1, PPT1, PAFAH1B3, USP17L24, NUDT7, TMPRSS11A, DDX6, RAB33A, DCPS, DXO, ABHD1, APEH, DDX24, VCP, BAP1, PLA2G6, KLK10, CES3, GBP6, OPLAH, RAB4B, ADAMTS9,
TGM2, SMARCAL1, ADAMTS8, ATG4B, COPS5, RAB37, PLCXD3, KIF5C, PAFAH1B2, PLCH1, CTRC, USP21, MMP27, PPA2, RNASE1, PLCH2, RASL12, CFI, CNDP1, RAB6C, ARF1, RNF213, CPM, PGGHG, HEXB,
DCP1B, EEF2, SEC11C, DDX25, TRABD2B, PEX1, PIP4P2, DDX1, IL1RAP, DNASE2, EXO5, PTPRK, HIBCH, NT5C, ABHD2, ABCE1, CTDSPL, LYZL2, RNGTT, TNFAIP6, DHX33, PPM1K, BAAT, USP29, RNPEP,
PMS2, PLCB2, ABHD4, USP25, DUSP9, PIWIL2, RAB3A, PTPMT1, PDE10A, SULF1, DUSP23, G6PC2, PDE6C, CNOT8, GGT6, EEF1AKMT4-ECE2, GGT5, GNAO1, PPM1E, GEN1, RAD54L, DHX15, ASPA, EPHX4, LYZL1,
NDST3, EPHX2, DIS3L2, CASP14, EIF4A3, PTPRA, SLFN14, LYPLA1, DNASE1, USP17L15, SENP1, AMZ1, FAH, RAP1B, PDE4D, KY, MBD4, FAAH, RAB5B, MEST, USP20, USP17L21, MGME1, WRN, CAPN10,
PCSK5, KLKB1, TASP1, PGAM1, DDX23, ACP1, LONP1, VCPIP1, FAHD1, ERCC2, CPXM1, RAB10, ADAM10, GDPGP1, CAPN11, KIF1A, PDE7A, ENPP3, PSMB8, MAN1B1, BRIP1, CTDSP2, PANK4, DHX35, DESI1,
PREPL, GCH1, USP38, RNASEH2A, TUBAL3, BACE1, FBP1, FAAH2, CHD9, F2, MASP1, PPM1D, DCLRE1A, IMPA1, LCAT, APLF, PDE6H, SARM1, PLAAT5, LAP3, DDX46, CTRL, PSEN1, ASMTL, MBTPS2,
PHEX, USP32, USP17L17, TPSB2, DDHD1, HAGHL, DDX4, CTRB1, LCT, SENP5, CHD8, FAP, DIS3L, PTPRS, ADAM12, USP33, PRSS27, GLB1L, OARD1, GZMK, AMPD3, PLCZ1, CDC25C, FAM111A, C1RL,
KLK8, CAPN5, RAB40C, EIF2S3, TREX1, ABHD12, EP400, GZMH, PTPN7, MEP1B, ELAC1, MMP11, MMP1, ACTA1, NEIL2, MCM8, HARBI1, PUDP, AMY2A, TPP2, USP24, CAPN15, CTSB, IHH, USP42,
PFKFB2, BCHE, NT5M, INPP4B, PNPLA5, RAB2B, RNASEL, USP51, VASH2, CASP9, GBA1, APOBEC3H, PADI1, AMY1B, DUSP5, HDAC8, BST1, SULF2, ZC3H12B, PIP4P1, HLTF, LPA, ABHD17A, DDX31, C1S,
PFKFB1, PTPRN2, RCE1, FIGNL1, DHX34, MTMR14, CLCA2, APOBEC3A, GDPD2, GALC, USP7, CPA4, PTPRO, RAD54L2, MTMR2, SHH, HDAC3, USP17L13, GZMB, ALPG, ERAS, HTRA4, NTAQ1, PLA2G2D, LYPLA2,
RIOK1, PON2, PTRH2, HDAC2, PNKD, USP18, PXYLP1, GNA11, PLA1A, ERCC6L, DHX8, CD38, CTSO, PLCD4, PPP2CB, PNPLA4, PFKFB3, PTPN18, OPA1, LYZ, TMPPE, NDST2, PAPPA2, ADAMTS15, ATL3,
USP19, ALG13, INPP4A, SMARCA2, PLCD3, CYLD, ERCC5, ADAMTS2, AMDHD1, RAB4A, GNE, AQR, USP14, PDP1, ATAD2, EYA2, CNOT6L, LSG1, DHX40, IMMP1L, USP6, CTSG, MRPL58, USP5, NLN,
BLM, TMPRSS15, CDC14B, JMJD7, RAB5C, IL36R, IGHMBP2, YME1L1, SGPP2, INPP5B, NUGGC, FUCA1, LPIN1, PTPN4, CHIT1, JOSD2, RAB19, ANPEP, CTSF, F10, RAB35, MINDY4, PLAAT4, PTPRD, AMPD1,
ACTG2, DHCR7, USP17L2, LPL, INPP1, FITM2, THSD4, MTMR4, CTSL, BPNT1, ATG4D, RNASE6, TMPRSS13, RAP2C, PNPLA6, CAPN3, MTHFD1, ITPK1, CES4A, DDX20, MPG, PARL, ATL2, USP46, GFM2,
PLD3, CES5A, ENTPD5, DDX54, CELA1, ADAM20, TTF2, NT5C3B, DDX55, HINT3, MYRF, TDRD12, MIPEP, RHOT2, NDST4, CAPN9, HSPA5, PTPN11, APOBEC3F, NUDT6, MAN1A1, SPPL2B, ACOT6, TUBA4A, NUDT17,
CTRB2, AMY1A, PTPRH, GGT1, NT5C3A, RAB20, PGAM5, ACTMAP, DDX49, SLX1A, CLPX, PTPRC, DNA2, ADGRV1, ABCD2, PSMB6, SLFN12, ADAM21, CES2, AGO2, RRAS, ATRX, MYSM1, OGG1, ATAD3A,
ACTA2, CNDP2, EXOG, HYAL3, EBP, PDE11A, PPP4C, ZNG1E, POLR2B, MFN2, PPP5C, DUSP10, DDX28, PLA2G15, RASL10B, CASP4, DUSP8, ATG4A, RPAP2, NAGA, ANKLE1, LIPE, ELANE, MATCAP1, ADAMDEC1,
PARK7, PRTN3, DCLRE1B, FICD, ARSJ, RAB2A, XPNPEP2, HABP2, PGAP6, RAC3, ADAM19, TUBA1B, ABCD1, MTHFD2, ZC3H12A, MGAM, EHD2, HELZ, PTPN23, PREP, FASN, PDE3A, STAMBP, NUDT9, DDX42,
CDADC1, LTF, CTDSPL2, GPN2, NUDT19, HDAC11, HTRA2, HDAC4, CHIA, PNLIP, FANCM, PTPN22, SMPD1, ESPL1, DUSP14, PDE5A, SYNJ1, RAB28, MOV10, SPAM1, MPPED2, FEN1, CHD1, PDE4C, USP9X,
PGAP3, GLB1L3, PLA2G12A, ERI1, GPCPD1, DUSP11, RAB9B, NUDT4B, DDX59, CPB1, AGMAT, MTM1, RAB31, DTD1, USP17L12, FBP2, PPM1H, BACE2, PPP6C, PPM1J, USP3, SSH3, OTUB1, NAPEPLD, MMP19,
XPNPEP3, HYAL1, PTPN3, BRCC3, TLL2, DUSP29, SAR1A, RNASE7, ALPP, ADAMTS20, TPSAB1, IMMP2L, PLD2, NAALADL1, ECEL1, DDX47, ADAT1, INPP5K, RERGL, PLA2G4F, PRSS48, HDAC1, PDE4B, RBBP8, MTMR1,
ARG1, USP48, NUDT8, PLA2G2E, SMUG1, PRUNE1, GZMM, DAGLA, UFSP2, HAGH, PTPRF, FAN1, CPA5, RAB38, IDUA, CORIN, PDE1A, ESD, PSEN2, GNPDA1, CTSW, GBA2, ARSF, DRG2, DNM3,
AGBL3, REN, ADARB1, RAC2, CPA1, ENPP4, PPP3CC, EEFSEC, NT5C1A, NT5DC4, PDE8A, AGTPBP1, ERAP1, MANBA, ADA2, ENPP5, CHD3, DUSP28, PIF1, SPACA5B, CAPN12, NUP98, G3BP1, RAC1, MBLAC2,
BMS1, GDPD1, IL18R1, CNP, KLK1, H6PD, NEIL3, AOPEP, METAP1D, OTUD4, LIPK, REXO5, RNASEK, PLA2G10, USP2, GAA, DUSP3, GLB1L2, MTMR3, ZNG1B, DNM2, SLFN13, THTPA, RIT2, METAP1,
USP28, EPHX1, SMARCA1, USP16, ECE1, PGA4, ENDOD1, AFG3L2, TUBA3D, PTPN9, TPPP, KLK13, RAB27A, NAGPA, ATXN3L, VNN1, RAB14, OTUD7B, USP17L5, AGBL5, CCT8, ACP5, LIPH, MAN2B1, PCSK1,
PIGL, USP27X, AHCYL2, ELAC2, ACOT11, SMG6, FBH1, RNASEH1, PGA5, PHOSPHO2, INPP5F, PFKFB4, MFN1, SKIC2, PPP1CB, KLK3, CASP5, PDE3B, CTDNEP1, ENTPD8, HDDC3, CLPP, OTUD1, SMPD2, HM13,
TWNK, TOR1A, TP53RK, GDPD3, RAB1A, CLN5, NEIL1, TUBA3C, ADAMTS5, AADACL3, RAB13, RECQL4, CMA1, DDX10, USP17L22, ACER3, MMP12, MMP10, RAB6A, RUVBL1, ENPP1, TRHDE, CAD, PRSS56, GGT7,
ACOT8, ISG20, APOBEC3G, IL1RAPL1, LIPM, RAB26, NME7, ABCA4, PPM1L, NRAS, RRAS2, YDJC, SLFN11, TUBA1C, CPZ, MAN1C1, EXO1, HMCES, USP34, ADAM17, ADAMTS4, ENPEP, CASP3, GPN3, TPSG1,
INPPL1, CASP1, METAP2, SNRNP200, BPGM, AADACL2, FURIN, SMPD4, DDX17, SENP6, ASPG, NAV2, GARS1, DCP1A, CELA3B, RNASE8, DHX38, PHLPP2, SACM1L, PTPRE, SENP2, MINDY2, SSH2, USP37, HELZ2,
TMPRSS11B, FOLH1, PTPRG, PTPN12, ACP7, CTDSP1, CFB, EIF5B, NGLY1, NEU3, AEN, SSU72, MAPDA, ENOPH1, RAN, PAPPA, RAB39A, KIF5A, USP30, PEPD, TNS2, NTHL1, ERN1, TUBA4B, CPVL,
PLD6, PDE4A, PGP, TMPRSS11E, MANEA, CDA, MMP9, SYNJ2, TPTE, RAB34, RIT1, PGPEP1, OLA1, PLCD1, ACOT12, CASP7, GET3, LAS1L, PNPLA2, NUDT2, PLA2G4E, RAB40AL, ADAM33, PLCB3, ABHD10,
DUSP21, TCP1, ASAH1, NAAA, DDI1, USP17L1, MOV10L1, RAB3C, NIT2, HTRA3, RRAGD, RAP1A, PNLIPRP3, DUSP6, DDX18, LPIN2, PSMB10, PGLYRP2, PXDNL, PRSS21, PPM1B, LIPG, PRSS53, SSH1, ACOT4,
TNS1, TMPRSS12, PLCB1, KLK15, PPM1G, RAB6D, XPNPEP1, REXO4, ADAMTS12, NEU4, PLCE1, TRABD2A, DDHD2, ERCC6, ABCC1, IAH1, CTDP1, TMPRSS11F, NUDT5, TMPRSS5, N4BP1, IL1R1, USP17L10, NAGLU, CEL,
PCSK7, CELA2B, XRCC6, PRSS8, PM20D1, CES1, ABHD6, USP17L30, APEX2, OTUD5, PLSCR1, CHD6, F7, ACER1, RNASE4, MINPP1, NUDT15, ATP23, DNPEP, APOBEC3D, MME, ACY3, ANKZF1, TREH, PARN,
RHEBL1, RNASE2, N4BP2, ARSI, DNASE1L1, SRCAP, YBEY, MALT1, PNPT1, ADARB2, DUT, UCHL5, MMP26, ARSB, LIPF, GLA, EIF3F, GTPBP3, NUDT3, CAPN13, MTMR7, ILKAP, CANT1, RHBDD1, BPNT2,
USP44, SIAE, CTSS, QNG1, TDP2, HINT2, OTUD3, PDE9A, PLPP3, DDI2, DHX37, PADI2, ABHD17B, PRDX6, VASH1, MCM5, ENTPD4, THOP1, SPPL2A, LYG2, PLPP4, HDAC9, PLCB4, C2, RAD9A,
RIDA, ALPL, PHOSPHO1, NOTUM, RHBDL2, MEP1A, RRAGC, DCTD, GANC, KLK5, DAGLB, ACY1, ARF6, PLPP6, ENTPD6, PLD1, DHX32, LIPA, GM2A, BPHL, DDX39A, DDX53, GZMA, SMARCA5, SI,
ACP3, OLAH, MMP24, CLPB, SAMHD1, GLS2, NEU1, GNAL, RHEB, POLD1, GDPD5, RAB17, CMBL, DDX52, PDE7B, SMPDL3B, USP47, ACTG1, PON1, USP36, THEM4, OTUB2, HPN, TUBA8, AMDHD2,
SPACA5, DDX3X, DHX30, MMP21, CDKN3, PDE1C, USP17L18, PLG, HDAC6, SHPRH, CAPN7, OVCH1, SIRT7, ASRGL1, CTSZ, GSPT2, ADAMTS3, STAMBPL1, LPIN3, MMAA, ADTRP, PRSS50, CLCA4, YTHDC2, ABHD12B,
ASCC3, ACTC1, LACC1, PPEF1, UBLCP1, NUDT12, NANP, PON3, DDX11, NUDT14, PTPN20, PDE6A, PNPLA8, TATDN2, NPEPPS, DNASE1L3, AGO3, RAP2A, MMP15, OTULIN, LONP2, MYORG, NPEPL1, PPTC7, PTPN13,
CNOT7, PDXP, ACR, KL, PSPH, EIF4A1, NRDC, ADAT2, PRSS33, LIPC, ADAMTS18, KYNU, CHD2, LMLN, CTBS, DUSP13B, SMARCA4, GPLD1, RAB3D, PTP4A2, XRCC5, CCT6A, IMPA2, SRP54, MRE11,
MMP20, PLA2G1B, DNASE2B, FUCA2, CASP10, DHX36, BKGD, CTSE, HDAC7, ADPRH, F11, TREX2, KLK11, PCSK2, RNPEPL1, USP50, PDE6B, ACP2, NAALAD2, PTPRM, SND1, ADAM28, LVRN, ADPRM, HYAL4,
PCSK4, DUSP4, UNG, IFIH1, DHX29, GUSB, CELA2A, PDF, CFD, RAB18, ADAM8, HSP90AA1, LYPLAL1, USP9Y, NME5, NUDT22, NUDT13, MMP3, DUSP22, RAB15, ABHD16A, NDST1, USP17L27, SLX1B, PTPRR,
RAB24, NUDT18, HFM1, ADAMTS16, PRSS58, OGA, RAB6B, ALOX5, BLMH, PRSS55, MINDY1, PSMD14, MINDY3, CPE, DUSP19, MDP1, TPSD1, PHPT1, TUFM, ADAMTS14, MPPED1, RAB8A, PPEF2, HELQ, ERCC6L2,
RAP2B, NT5C1B, PPME1, LHPP, USP13, PDE8B, PPM1M, LYG1, WRNIP1, RHOT1, PTPRZ1, RAB21, PLAT, C10orf88, RTEL1, ERAP2, CAPN2, RASL11B, RAB23, DTD2, AADAC, RALB, CEMIP, PPM1A, NOCT,
PLA2G4C, PTP4A3, DHX16, DPP7, ACE, MASP2, HEXA, PMPCB, PROC, PLD4, SETMAR, NT5DC2, RAB25, AMPD2, GBP3, PDE2A, PAN2, ADAMTS17, GGH, DPP4, PLCXD2, EXD3, CCT2, SMPD3, HBS1L,
ACOT13, ENTPD3, LACTB2, TPTE2, AOAH, MCM9, ADA, DHX9, PLA2G4B, ISG20L2, RRAGA, CASP8, ASPRV1, SUPV3L1, MMP7, FIGNL2, PTPN14, RUVBL2, PPP2CA, DUSP16, USP40, ACP4, MAN2B2, CPQ, TPP1,
USP15, USP8, IL1RAPL2, IDE, MAN2A1, ABHD11, INPP5E, TLL1, DNASE1L2, ATL1, ACYP2, USP35, YOD1, NTAN1, CDC25A, MCM2, RELN, BMP1, USP45, USP17L20, PNLDC1, TMPRSS2, BCS1L, KRAS, ACER2,
USP43, HDDC2, PAFAH2, SENP7, KLK7, IDS, ADAMTS10, ADAM9, G6PC1, HPSE, TMPRSS11D, FHIT, DDX3Y, PSMB5, GDE1, VPS4B, ECE2, PHLPP1, SPPL2C, INPP5J, BTAF1, NME8, CIROP, PTPRT, CHD7,
ACTB, ENDOV, MMP28, AICDA, PSMB11, POLG, DUSP15, CPT1C, PTPRB, CAPN14, DNM1L, MANEAL, PNPLA3, ZNG1C, IRGC, GBP2, EPM2A, CPSF3, NEU2, CRACR2A, HTRA1, NAPSA, USP17L28, MCM3, RAD54B,
USP26, ASAH2, PTPN5, PDE6G, LYZL6, CTSC, PDE1B, USB1, PRSS23, DESI2, PRSS38, MAN1A2, MCM6, PTP4A1, DDX50, MORC2, MMP25, CHD1L, RAB39B, ENTPD1, KLK12, HDAC5, ERCC3, MMP23B, TOR1B,
ARG2, ENTPD2, PGPEP1L, AGBL1, PGAP1, TDG, PRSS22, NOB1, DDX5, ALPI, CDC14C, USP12, PTEN, CDC42, USP39, MRPL44, TATDN3, RAB41, RAB8B, BTD, EFL1, AMY1C, USP17L11, EEF1A2, DBR1,
CPPED1, SERHL2, PPP1CA, ABHD17C, CDC14A, PTER, USP1, APEX1, NIT1, TNS3, HRAS, RAB42, AFMID, ACAA2, TUBA3E, GUF1, ARL8B, INTS11, PSMB9, CPB2, SHOC1, TMPRSS6, SMARCAD1, MMP13, ACHE,
RAB1B, GNAQ, GBP4, PM20D2, AADACL4, PNPLA7, MPPE1, PPA1, SENP3, LNPEP, DDX19B, RAD50, RALA, ITPA, AGBL4, GDPD4, MEIOB, ENPP6, GNPDA2, PLPP5, AGBL2, ACOT7, MMP17, FIG4, PRSS3,
DPH7, ENPP7, DDX21, ABCD3, DPP8, MBTPS1, TMPRSS4, MATCAP2, USP22, UBASH3B, TSN, HYAL2, PPM1N, DUSP7, RAB11A, PIWIL1, PGAM4, DCLRE1C, MMP2, ENPP2, RAB36, ERMP1, APOBEC4, OVCA2, RHOA,
OMA1, GLS, DCD, SENP8, MMP8, SPG7, MRAS, PARG, MOGS, GALNS, RAB5A, RHOBTB3, PRCP, CTSA, ACYP1, ZRANB3, USP17L29, DDX43, DOLPP1, CCT5, EYA4, MCM4, PRSS12, OCRL, NUDT11,
PCSK6, LTA4H, PPP3CA, NUDT1, NT5DC3, PLA2G4A, CHD4, MYG1, ATXN3, RBBP9, ABHD16B, ERN2, AMZ2, ZGRF1, PEX6, OTUD6A, HDAC10, DROSHA, DUSP18, SPRTN, ARSK, USP17L25, RNASET2, TUBA1A, AMY2B,
CASP2, RIGI, DDX51, CTSD, DNM1, PGC, CNOT6, HGFAC, CTSK, GBP1, PADI3, LIPN, MTHFD2L, CLYBL, LRRK2, ENDOU, RAB40A, EYA1, MAN2A2, HELLS, GNS, SEC11A, TYSND1, ATP5F1E, DCP2,
DAP3, ENTPD7, PCSK9, ACOT9, RAG1, MPND, DIS3, GSPT1, DDX60, CPA2, PLPP1, PDE12, REXO1, DICER1, PLB1, IL33R, TATDN1, DCPH1, NT5C2, ENDOG, ADAMTS7, ZC3H12D, RAB11B, EEF1A1, PTRHD1,
DFFB, USP31, DDX19A, DHX58, CARD8, PLA2G3, ARSH, GPN1, INO80, MCM7, PLAU, KLK14, HSPA9, USP4, PPP3CB, AHCY, LIPI, ENGASE, MMP14, G6PC3, ASTE1, POLQ, RPE65, MTMR8, IRGM,
CASP6, HSP90B1, PIDD1, USP10, PLCG2, KDM8, PNKP, EPHX3, TRIR, RAB30, RECQL5, SMCHD1, TNFAIP3, NT5DC1, KLK6, DIRAS2, RERG, RAB3B, ARSL, APOBEC3B, ZNG1F, DDX56, APOBEC1, USP49, DNPH1,
PLAAT1, USPL1, ABHD13, CELA3A, PLA2G5, VNN2, F12, MTREX, CPO, CHD5, ZRANB1, ANG, XRN2, GNAI1, PLA2G4D, USP53, GLB1, PGBD5, AGL, CAPN8, XRN1, USP17L19, RNASE3, ADAMTS1, AFG1L,
CHI3L2, PLA2G2A, ABHD8, GANAB, INPP5D, APTX, RAB40B, ARSA, TMPRSS7, KLK4, ACE2, PLCG1, ERI2, FAM111B, USP17L26, KLK2, PPM1F, POLE, UPB1, TMPRSS3, SMPDL3A, PTPN21, ZMPSTE24, ACP6, TMEM86A,
CTSV, UPF1, RASL10A, ZUP1, RHBDL1, ABHD3, NLRP1, UCHL3, DUSP2, PLA2G7, DPEP2, NCEH1, ADAR, LACTB, ADAMTSL1, DDAH1, APOBEC3C

Gene class: Hydrolase
